# brachydactyly type D

Organism: Xenopus laevis
Source: Alliance of Genome Resources disease annotations
Evidence codes: IEA electronic annotation

A brachydactyly characterized by short and broad terminal phalanges of the thumbs and big toes that has material basis in mutation in the HOXD13 gene on chromosome 2q31.1.

Associated genes (2):
- hoxd13.L (homeobox D13 L homeolog): implicated via orthology, IEA based on HOXD13 (Hsa)
- hoxd13.S (homeobox D13 S homeolog): implicated via orthology, IEA based on HOXD13 (Hsa)

Identifier: DOID:0110971
Synonyms: BDD; stub thumb
Parent terms: is a brachydactyly; is a autosomal dominant disease
